Organism: Homo sapiens
Source: DSigDB
Evidence: text mining of abstracts

Genes named with it (25):
- ABCC9 (ATP binding cassette subfamily C member 9): PMID 20531945, 22165413, 24648545, 21296645, 21527399, 21293472
- ATP8A2 (ATPase phospholipid transporting 8A2): PMID 23937047, 22466787, 20066482, 24648545, 19660436, 20156849
- AURKB (aurora kinase B): PMID 19880514, 22133746, 22133746, 20692265, 24875176
- BCL2 (BCL2 apoptosis regulator): PMID 20828743, 20650802, 22262406, 23053996, 23046319, 20368077
- CASP3 (caspase 3): PMID 20398465, 21256120, 20302736, 19784759, 20616381, 23595141
- CYBB (cytochrome b-245 beta chain): PMID 24771316, 24771316, 23955717, 24053613, 24053613
- CYCS (cytochrome c, somatic): PMID 20828743, 19617400, 20139665, 24620960, 21256120, 20302736
- DECR1 (2,4-dienoyl-CoA reductase 1): PMID 22850598, 23955717, 20444986, 24053613, 24355174
- EDN1 (endothelin 1): PMID 20410832, 20444986, 20444986, 22505645, 22505645
- EPHB2 (EPH receptor B2): PMID 20306288, 23418587, 21538163, 21824498, 22505645, 22929667
- GCG (glucagon): PMID 21378174, 20028939, 20304763, 24052783, 23200776, 23200776
- GCK (glucokinase): PMID 21956412, 23274908, 21835061, 23211706, 20164212, 21186003
- GJA1 (gap junction protein alpha 1): PMID 21474909, 20364086, 20364086, 20648957, 21620734, 23418587
- GRID1 (glutamate ionotropic receptor delta type subunit 1): PMID 21835061, 23295286, 20164212, 21186003, 24434300, 22759688
- HADHA (hydroxyacyl-CoA dehydrogenase trifunctional multienzyme complex subunit alpha): PMID 20931292, 20936362, 21186003, 23275527, 25077087
- HNF4A (hepatocyte nuclear factor 4 alpha): PMID 20931292, 23796040, 23796040, 20164212, 21186003, 21186003
- INS (insulin): PMID 20655835, 21947556, 23303986, 21378174, 20028939, 22154597
- KCNJ11 (potassium inwardly rectifying channel subfamily J member 11): PMID 23585131, 21145327, 20589481, 23922448, 22466787, 22165413
- KCNJ8 (potassium inwardly rectifying channel subfamily J member 8): PMID 21215294, 23922448, 22466787, 21418633, 21296645, 22144717
- LDHA (lactate dehydrogenase A): PMID 21215294, 22262406, 22168497, 23261327, 21155822, 20656888
- MAPK3 (mitogen-activated protein kinase 3): PMID 22168497, 20498256, 20498256, 23595215, 23872876
- MTOR (mechanistic target of rapamycin kinase): PMID 24645945, 20164213, 21233250, 21247848, 25077087
- PRRT2 (proline rich transmembrane protein 2): PMID 23831575, 25036356, 20364086, 25076913, 21484437, 22886957
- SLC25A20 (solute carrier family 25 member 20): PMID 21888053, 20847430, 19660436, 21283261, 20306027, 20410832
- SST (somatostatin): PMID 23327813, 20164213, 22048969, 22701200, 24857257, 21697252

Compound: diazoxide
